# MicroRNA MIR10/100 family

Organism: Homo sapiens
Source: HGNC gene groups

The miR-10 microRNA precursor is a short non-coding RNA gene involved in gene regulation. It is part of an RNA gene family which contains miR-10, miR-51, miR-57, miR-99 and miR-100. miR-10, miR-99 and miR-100 have now been predicted or experimentally confirmed in a wide range of species. References: PMID:21881411.

Members (8):
MIR10A MIR125B1 MIR99B MIR99A MIR100 MIR125B2 MIR10B MIR125A

Identifier: HGNC group 1700
Parent terms: subgroup of MicroRNAs (MIR)
